21-Hydroxylase Deficiency (CYP21)
Mus musculus, SMPDB, Enrichment Map gene sets

Identifier: SMP0000576
Note: members projected from human orthologs

Genes (11):
Cyp21a1, Akr1d1, Cyp11b1, Hsd11b1, Hsd11b2, Akr1c6, Cyp11b2, Hsd3b6, Cyp11a1, Cyp17a1, Hsd3b1
